Transcription factor: UGA3 (Uga3p)
Organism: Saccharomyces cerevisiae
Source: TFLink, small- and large-scale evidence

Targets (277):
ABF2, ADD66, ADH7, ADI1, ADY3, AIM17, ALD2, ALD5, AMD2, APM3, ARD1, ARG7, ARL1, ARO2, ARO7, ASN1, ATF1, ATG5, ATP7, BOR1, BSD2, BSP1, BTN2, BUD13, BUD9,
CAB4, CAF20, CCL1, CDC33, CDC55, CMK2, COG2, COS9, CRP1, CSL4, CTH1, CUP1-1, CUP1-2, CUP2, DAL2, DBP5, DCP1, DFG10, DIA1, DIE2, DIP5, DNA2, DPH5, DUG2, DYN2,
ECI1, ECM16, EDC2, ELF1, EMC5, ERG26, ERJ5, ERV15, ETT1, EXO84, FCF1, FES1, FLO10, FMP41, FOL2, FRE2, FRE7, FUI1, GAL7, GAS2, GCR1, GCV2, GID8, GIM5, GIS2,
GLC7, GLR1, GPN3, GPX2, GRX3, HCR1, HHF1, HHT1, HIS3, HMO1, HRT3, HSP26, HSP42, HTA1, HTA2, HXT7, ICT1, IDI1, IFH1, IGO1, ISU2, IVY1, JHD2, LCL3, LIN1,
LSB1, LSM1, LSM2, MAE1, MAK32, MATALPHA1, MATALPHA2, MBF1, MDY2, MED11, MET14, MIG3, MNN1, MNN4, MOT2, MRP8, MRPL10, MRPL24, MRPL27, MRX10, MSH5, MSR1, MTF2, MUM3, NET1,
NMT1, NNF2, NOP19, NPR1, NPT1, OAC1, OCA4, OCH1, OPI10, OPY1, OXR1, PAA1, PCL1, PEP8, PHM6, PHO11, PHO12, PHO5, PHO8, POM152, PPT1, PRB1, PRE5, PRE9, PRM4,
PRM5, PRM7, PRM8, PRM9, PUN1, PUP2, PYK2, RCN2, RCR1, RDI1, REC104, RFA2, RFC4, RFC5, RHO2, RIF1, RKI1, RNR3, ROD1, ROY1, RPA49, RPB10, RPC34, RPL10, RPL13B,
RPL15B, RPL19B, RPL24B, RPL31A, RPL31B, RPL34B, RPL36B, RPL6A, RPL6B, RPL7A, RPL7B, RPN10, RPN13, RPN7, RPS1A, RPS1B, RPS22B, RPS25B, RPS31, RPS4A, RPS6A, RPS6B, RPS7B, RRP3, RRP46,
RRP7, RTS3, RTT102, RVS161, SAC6, SAM4, SCP1, SDC1, SEC12, SEC17, SEC72, SED5, SET1, SFM1, SIF2, SIS1, SKI6, SMB1, SMY2, SNC2, SRN2, STH1, SUI1, SUM1, SUT2,
SWH1, SWI1, SWI5, TAF14, TFB2, TFC7, TIF11, TIF34, TLG1, TMC1, TPO2, TRM11, TRM112, TRM8, TRS20, TVP23, TY1B-DR3, TYE7, TYR1, UBC4, UBC6, UGA1, UGA2, UGA3, UGA4,
UIP3, URA4, VIK1, VMA13, VMA8, VPH2, VPS21, VPS27, VPS51, VPS54, VPS55, VPS74, YAF9, YCK1, YDJ1, YPT10, YPT52, YRA2, YRF1-1, YRF1-2, YRF1-5, YRF1-6, YTH1, ZEO1, ZIM17,
ZPR1, ZWF1
